# syndromic X-linked intellectual disability 33

Organism: Rattus norvegicus
Source: Rat Genome Database disease ontology annotations
Evidence codes: ISO sequence orthology

Genes annotated directly (1):
- Taf1 (TATA-box binding protein associated factor 1): ISO from OMIM; ISO from ClinVar PMID:17576681

Identifier: DOID:9007042
Synonyms: INTELLECTUAL DEVELOPMENTAL DISORDER, X-LINKED, SYNDROMIC 33; MRXS33; syndromic X-linked intellectual developmental disorder 33; Syndromic X-Linked Mental Retardation 33; TAF1-RELATED SYNDROMIC INTELLECTUAL DISABILITY
Parent terms: is a syndromic X-linked intellectual disability
